# regulation of mast cell activation

Organism: Macaca mulatta
Source: Gene Ontology annotations
Aspect: biological process
Evidence codes: IEA electronic annotation; ISS sequence or structural similarity

Any process that modulates the frequency, rate, or extent of mast cell activation.

Genes annotated directly (2):
- PLSCR1 (phospholipid scramblase 1): involved in, ISS
- PTPRE (protein tyrosine phosphatase receptor type E): involved in, IEA

Further genes annotated to more specific terms (11):
A0A5F8A5R9, CD226, CD300A, CD300LF, CD84, ENPP3, FER, NECTIN2, NR4A3, PTPN6, SPHK2

Identifier: GO:0033003
Parent terms: is a regulation of leukocyte activation
Regulates: regulates mast cell activation
Child terms with annotated genes: negative regulation of mast cell activation (6); positive regulation of mast cell activation (5)
